Gene list: TMBIM6
Species: Homo sapiens
Database: Enrichr library BioPlex 2017
Set type: proteins that physically interact with the named protein or belong to its complex
Resource: http://bioplex.hms.harvard.edu/

Genes (21):
ADAM33 ASIC4 ATG9A C5orf46 CHRND CLCC1 CLEC5A HSD11B1 IL17RC KIAA2013 MPPE1 ODF4 POMK RNF170 RNF185 SERINC2 SLC9D1 SPPL2B ST8SIA4 TMEM63A TRPM8
